Organism: Mus musculus
Source: miEAA, GO Annotations indirect mature

microRNAs (9):
- mmu-miR-615-5p
- mmu-miR-3089-5p
- mmu-miR-340-5p
- mmu-miR-541-5p
- mmu-miR-324-3p
- mmu-miR-7b-5p
- mmu-miR-1195
- mmu-miR-190a-5p
- mmu-miR-338-3p

microRNA set: regulation of ubiquinone biosynthetic process (GO:0010795)
